Organism: Homo sapiens
Source: Harmonizome dataset DisGeNET Gene-Disease Associations
Set type: disease
Association: gene-disease associations curated from genetic association studies
Measurement: genetic association by data aggregation from genome-wide association and other genetic association studies

Genes (28):
ASMT, BDNF, CRP, DIO1, DIO2, DIO3, IL2, IL6, KDR, MMP7, MMP9, MPO, MT-CO2, MT2A, MTNR1B, NOS1, NOS2, NR3C1, PLA2G10, PLA2G2A, PTGS2, SLC6A4, TCF4, TIMP2, TMPRSS6,
TPSG1, VEGFA, WWC1

Gene set: Recurrent Depressive Disorder
Link: https://www.disgenet.org/browser/0/1/0/C0349218
